Organism: Xenopus tropicalis
Source: Gene Ontology annotations
Aspect: cellular component
Evidence codes: IBA biological aspect of ancestor; IEA electronic annotation; ISS sequence or structural similarity

Genes annotated directly (5):
- abraxas2 (abraxas 2, BRISC complex subunit): colocalizes with, ISS
- rab11fip4 (RAB11 family interacting protein 4 (class II)): located in, ISS; IEA | is active in, IBA
- aurkb (aurora kinase B): located in, ISS; IEA | is active in, IBA
- flcn (folliculin): colocalizes with, ISS
- mitd1 (microtubule interacting and trafficking domain containing 1): colocalizes with, IBA

Genes annotated directly: located in, IEA (39):
- ankrd54 (ankyrin repeat domain 54)
- birc6 (baculoviral IAP repeat containing 6)
- ccdc124 (coiled-coil domain containing 124)
- cdc42 (cell division cycle 42)
- cep44 (centrosomal protein 44kDa)
- cfl2 (cofilin 2 (non-muscle))
- chmp4b (charged multivesicular body protein 4B)
- ddx11 (DEAD/H-box helicase 11)
- dnm1 (dynamin 1)
- dnm2 (dynamin 2)
- eml3 (echinoderm microtubule associated protein like 3)
- exoc3 (exocyst complex component 3)
- hnrnpu (heterogeneous nuclear ribonucleoprotein U (scaffold attachment factor A))
- ist1 (increased sodium tolerance 1 homolog)
- kif14 (kinesin family member 14)
- kif14l (kinesin family member 14 like)
- klhdc8b (kelch domain containing 8B)
- lzts2 (leucine zipper, putative tumor suppressor 2)
- nudc (nudC nuclear distribution protein)
- osgin1 (oxidative stress induced growth inhibitor 1)
- pik3c3 (phosphatidylinositol 3-kinase catalytic subunit type 3)
- pkn2 (protein kinase N2)
- pkn3 (protein kinase N3)
- ppp1ca (protein phosphatase 1, catalytic subunit, alpha isozyme)
- ppp1cc (protein phosphatase 1, catalytic subunit, gamma isozyme)
- rala (v-ral simian leukemia viral oncogene homolog A (ras related))
- ralb (v-ral simian leukemia viral oncogene homolog B)
- rcc2 (regulator of chromosome condensation 2)
- septin2 (septin 2)
- septin4 (septin 4)
- septin5 (septin 5)
- septin7 (septin 7)
- shcbp1 (SHC SH2-domain binding protein 1)
- spart (spartin)
- tbck (TBC1 domain containing kinase)
- ttc28 (tetratricopeptide repeat domain 28)
- txndc9 (thioredoxin domain containing 9)
- uvrag (UV radiation resistance associated)
- XB5993342 (provisional ortholog of IST1 factor associated with ESCRT-III)

Genes annotated directly: located in, ISS; IEA (5):
- agbl5 (AGBL carboxypeptidase 5)
- atxn10 (ataxin 10)
- cfl1 (cofilin 1 (non-muscle))
- eml4 (echinoderm microtubule associated protein like 4)
- plk1 (polo like kinase 1)

Genes annotated directly: located in, ISS (4):
birc5 birc5l katna1 spast

Genes annotated directly: located in, IEA | is active in, IBA (7):
- rab11fip3 (RAB11 family interacting protein 3 (class II))
- tex14 (testis expressed 14, intercellular bridge forming factor)
- racgap1 (Rac GTPase activating protein 1)
- rab11fip4l (RAB11 family interacting protein 4 (class II) like)
- usp8 (ubiquitin specific peptidase 8)
- entr1 (endosome associated trafficking regulator 1)
- incenp (inner centromere protein)

Genes annotated directly: is active in, IBA (10):
- alkbh4 (alkB homolog 4, lysine demethylase)
- cep126 (centrosomal protein 126)
- cep55 (centrosomal protein 55kDa)
- hepacam2 (HEPACAM family member 2)
- jtb (jumping translocation breakpoint)
- map10 (microtubule associated protein 10)
- mplkip (M-phase specific PLK1 interacting protein)
- mtcl1 (microtubule crosslinking factor 1)
- racgap1.2 (Rac GTPase activating protein 1 gene2)
- zfyve19 (zinc finger FYVE domain containing 19)

Further genes annotated to more specific terms (5):
kif23 arf6.2 exoc1 pdcd6ip arf6

GO term: midbody
A thin cytoplasmic bridge formed between daughter cells at the end of cytokinesis. The midbody forms where the contractile ring constricts, and may persist for some time before finally breaking to complete cytokinesis.
Identifier: GO:0030496
Parent terms: is a cellular anatomical structure
Child terms with annotated genes: Flemming body (6)
